Microcephaly
Homo sapiens, Harmonizome dataset DisGeNET Gene-Disease Associations

OMIM mapping confirmed by DO. [SN]. (Human Disease Ontology, DOID_10907)

Link: https://www.disgenet.org/browser/0/1/0/C1837501
Set type: disease
Association: gene-disease associations curated from genetic association studies
Measurement: genetic association by data aggregation from genome-wide association and other genetic association studies

Genes (1056):
AAAS, AARS1, AARS2, ABCC8, ACADSB, ACD, ACE, ACSF3, ACTB, ACTG1, ACTG2, ACTL6B, ADAMTS18, ADAMTSL1, ADAR, ADD3, ADGRL2, ADNP, ADSL, AFG2A, AFG3L2, AGA, AGGF1, AGMO, AGT,
AGTR1, AHCY, AHSG, AIMP1, AIMP2, AKT3, ALDH18A1, ALDH3A2, ALDH6A1, ALG1, ALG11, ALG13, ALG3, ALG9, ALX4, AMPD2, ANGPT2, ANK1, ANKLE2, ANKRD11, AP1S2, AP3B1, AP3B2, AP3D1, AP4B1,
AP4E1, AP4M1, AP4S1, APC, APTX, ARCN1, ARFGEF2, ARG1, ARHGAP31, ARHGEF2, ARHGEF7, ARID1A, ARID1B, ARID2, ARSL, ARV1, ARVCF, ARX, ASNS, ASPM, ASPNAT, ASXL1, ASXL3, ATM, ATP1A2,
ATP1A3, ATP5F1A, ATP6V0A2, ATP6V1A, ATP7A, ATPAF2, ATR, ATRIP, ATRX, AUH, AURKA, AUTS2, B3GALNT2, B3GLCT, B3GNT1, B9D1, B9D2, BAZ1B, BCAP31, BCL11A, BCOR, BCR, BCS1L, BDNF, BLM,
BLVRB, BMP15, BMP4, BMP6, BPTF, BRAT1, BRCA1, BRCA2, BRD4, BRF1, BRIP1, BUB1, BUB1B, BUB3, C2CD3, CACNA1A, CACNA1B, CARS1, CASK, CAT, CC2D1A, CC2D2A, CCDC47, CCDC88A, CCL2,
CD96, CDC45, CDC6, CDCA7, CDH1, CDH11, CDK10, CDK12, CDK16, CDK19, CDK5, CDK5RAP2, CDK6, CDKL5, CDON, CDT1, CELSR1, CENPE, CENPF, CEP135, CEP152, CEP170, CEP290, CEP55, CEP57,
CEP63, CH25H, CHD7, CHD8, CHEK1, CHKB, CHMP1A, CHN1, CHRNA7, CHRNG, CHUK, CIT, CKAP2L, CLCN4, CLIP1, CLIP2, CLP1, CLPB, CLTC, CNKSR2, CNNM2, CNOT1, CNTN2, CNTNAP1, CNTROB,
COASY, COG4, COG5, COG6, COG7, COG8, COL12A1, COL25A1, COL4A1, COLQ, COMT, COPB2, COX15, COX20, COX7B, CPAP, CPLANE1, CPLX1, CPT2, CRADD, CRBN, CREBBP, CRIPT, CRIPTO, CRKL,
CRPPA, CSF3, CSNK2A1, CSPP1, CTBP1, CTCF, CTNNB1, CTNND2, CTSD, CTU2, CUL4B, CXCL10, CXCL6, CXCL8, CYB5A, CYB5R3, CYFIP2, CYP26C1, DAG1, DCHS1, DCLRE1C, DCPS, DDB2, DDT, DDX11,
DDX3X, DDX59, DEAF1, DENND5A, DGCR2, DGCR6, DGCR8, DGUOK, DHCR24, DHCR7, DHDDS, DHTKD1, DHX30, DHX37, DIAPH1, DISP1, DKC1, DLAT, DLD, DLL1, DLL3, DMD, DNA2, DNM1, DNM1L,
DNMT3A, DOCK6, DONSON, DPAGT1, DPF2, DPM1, DPP6, DPYD, DSTYK, DYM, DYNC1H1, DYNC1I2, DYRK1A, EDC3, EDNRB, EEF1A2, EFEMP2, EFL1, EFNB1, EFTUD2, EGF, EHMT1, EIF2AK3, EIF2S3, ELN,
EMG1, EMX2, ENTPD1, EOMES, EP300, EPG5, EPRS1, ERCC1, ERCC2, ERCC3, ERCC4, ERCC5, ERCC6, ERCC6L2, ERCC8, ESCO2, ESS2, EXOSC3, EXOSC9, EXT1, EXT2, EZR, FAM20C, FANCA, FANCB,
FANCC, FANCD2, FANCE, FANCF, FANCG, FANCI, FANCL, FANCM, FAR1, FARS2, FARSB, FAT4, FBLN5, FBN1, FBXO11, FBXO31, FERRY3, FEZF2, FGF12, FGF8, FGFR1, FGFR3, FGFRL1, FH, FHIP2A,
FIG4, FKRP, FKTN, FLCN, FLII, FLNA, FLVCR2, FMN2, FOLH1, FOXG1, FOXH1, FOXL2, FOXP2, FOXRED1, FRAS1, FREM2, FRRS1L, FSHR, FTO, FUT8, FZD4, FZR1, G6PC3, GABBR2, GABRB2,
GABRD, GABRG2, GAD1, GAS1, GATA4, GBA1, GDNF, GEMIN2, GEMIN4, GFM1, GJA1, GJA5, GJA8, GJB3, GJB4, GLI2, GLYCTK, GMNN, GMPPA, GMPPB, GNAO1, GNPAT, GOLGA2, GOLGA4, GORAB,
GOT2, GP1BB, GPKOW, GPR63, GPT2, GRIA4, GRIK2, GRIN2D, GRIP1, GTF2E2, GTF2H5, GTF2I, GTF2IRD1, GTPBP2, H4C3, HAAO, HACE1, HBA1, HBA2, HCCS, HCFC1, HCN1, HDAC4, HDAC8, HEPACAM2,
HES1, HES7, HHAT, HIRA, HMGA2, HMGB3, HMGCL, HMGN2, HNMT, HNRNPU, HPGD, HSPG2, HUWE1, IARS1, IBA57, ICAM1, IER3IP1, IFI16, IFIH1, IFT74, IGF1, IGF1R, IGFALS, IKBKG, IL10,
IL33, IL4, IL6, IMMT, INPP5K, INSR, IQSEC2, ITGA2B, ITGA3, ITGB6, ITPA, ITSN1, IVNS1ABP, JMJD1C, KARS1, KAT6A, KAT6B, KATNAL1, KATNB1, KCNA1, KCNA2, KCNA4, KCNAB2, KCNB1, KCNJ11,
KCNJ2, KCNJ6, KCNT1, KCTD13, KCTD7, KDM5B, KDM5C, KDM6A, KDSR, KIF11, KIF14, KIF15, KIF1A, KIF1B, KIF1C, KIF20B, KIF26B, KIF2A, KIF5A, KIF5C, KIFBP, KIT, KLHL7, KMT2A, KMT2C,
KMT2D, KNL1, KYNU, L1CAM, LAGE3, LARGE1, LARP7, LARS1, LAS1L, LAT, LDHD, LEMD3, LETM1, LFNG, LIAS, LIG4, LIMK1, LINGO1, LINS1, LIPT2, LMAN2L, LOC100996717, LOC100996763, LRP5, LSM2,
LSS, LTC4S, MAD2L1BP, MAD2L2, MAFB, MAN1B1, MAPK1, MAPK8, MAPRE2, MASP1, MAST1, MBD5, MBOAT7, MBTPS2, MCM2, MCM4, MCM5, MCOLN1, MCPH1, MCTP2, MECP2, MED17, MED23, MED25, MEF2C,
MEIS2, MESP2, METTL23, METTL5, MFF, MFSD2A, MGAT2, MGME1, MICU1, MKS1, MLNR, MMACHC, MNX1, MOCS1, MOCS2, MPDU1, MPLKIP, MRE11, MRPS22, MRTFB, MSI1, MSMO1, MT-CO1, MT-CO2, MT-CO3,
MT-ND1, MT-ND2, MT-ND3, MT-ND4, MT-ND5, MT-ND6, MTHFR, MTHFS, MTOR, MVK, MYCN, MYH3, MYMK, MYO16, MYO18B, MYORG, NAA10, NACC1, NADK2, NAGS, NALCN, NANS, NARS2, NBN, NCAPD2,
NCAPD3, NCAPG2, NCAPH, NDE1, NDEL1, NDP, NDST1, NDUFA1, NDUFA11, NDUFA6, NDUFAF1, NDUFAF2, NDUFAF3, NDUFAF4, NDUFAF5, NDUFB10, NDUFB11, NDUFB3, NDUFB9, NDUFS1, NDUFS2, NDUFS3, NDUFS4, NDUFS6, NDUFS7,
NDUFS8, NDUFV1, NDUFV2, NECAP1, NEK9, NELFA, NES, NEUROD2, NF1, NGLY1, NHEJ1, NHERF2, NHP2, NIN, NIPBL, NKX2-1, NLRP2, NODAL, NOP10, NOSIP, NOTCH2NLA, NR2E1, NR5A1, NRXN1, NSD1,
NSD2, NSDHL, NSMCE2, NSUN2, NTNG1, NTNG2, NTRK2, NUBPL, NUFIP1, NUP107, NUP133, NUP214, NUP37, NUS1, OCLN, OFD1, OGT, ORC1, ORC4, ORC6, OSGEP, OSTM1, OTUD6B, PACS1, PAFAH1B1,
PAH, PAK3, PALB2, PARN, PARP11, PARS2, PAX3, PAX6, PBX1, PCDH12, PCDH15, PCDH8, PCGF2, PCNT, PDGFB, PDGFRB, PDHA1, PDHX, PDPK1, PEX1, PEX10, PEX11B, PEX12, PEX13, PEX14,
PEX16, PEX19, PEX2, PEX26, PEX3, PEX5, PEX6, PEX7, PGAP1, PGD, PHACTR1, PHC1, PHF6, PHGDH, PIAS4, PIEZO2, PIGC, PIGH, PIGP, PIGQ, PIGS, PIGY, PIK3CB, PIK3R1, PISD,
PLAA, PLEKHG2, PLK1, PLK4, PLP1, PMM2, PNKP, PNPO, POC1A, POFUT1, POGZ, POLA1, POLE, POLG, POLR1A, POMGNT1, POMGNT2, POMK, POMT1, POMT2, POR, PORCN, PPP1R15B, PPP3CA, PQBP1,
PRDM16, PRDX1, PRKD1, PRKDC, PRMT7, PRSS12, PRUNE1, PSAT1, PSMC3IP, PSMD12, PSPH, PTCH1, PTEN, PTF1A, PTPN11, PTS, PUF60, PUS1, PUS3, PUS7, PYCR1, PYCR2, QARS1, QDPR, QRICH1,
RAB11B, RAB18, RAB3GAP1, RAB3GAP2, RAC1, RAD21, RAD50, RAD51, RAD51C, RAI1, RAP1A, RAP1B, RARA, RARS1, RARS2, RB1, RBBP8, RBM28, RBM8A, RBP1, RBPJ, RELN, REN, RERE, RFC2,
RFT1, RFWD3, RGS6, RIPK4, RIPPLY2, RLIM, RMDN1, RMDN2, RMDN3, RMI1, RNASEH2A, RNASEH2B, RNASEH2C, RNF113A, RNF13, RNF168, RNPC3, RPGRIP1, RPGRIP1L, RPL10, RPS23, RPS6KA3, RREB1, RSPRY1, RSRC1,
RTEL1, RTTN, RXRG, RXYLT1, SALL1, SAMD9L, SAMHD1, SARS1, SASS6, SATB2, SBF1, SC5D, SCAF11, SCN2A, SCN3A, SCN7A, SCN8A, SCRIB, SDHB, SDHD, SEC24C, SELENOI, SEMA3E, SEMA5A, SEPSECS,
SET, SETD5, SF3B4, SFRP1, SGPL1, SHH, SHROOM4, SIK1, SIL1, SIM1, SIN3A, SIX3, SIX6, SKI, SLC12A6, SLC13A5, SLC16A2, SLC19A3, SLC1A2, SLC1A3, SLC1A4, SLC20A2, SLC25A19, SLC25A20, SLC25A22,
SLC25A24, SLC2A1, SLC30A10, SLC35A1, SLC35A2, SLC35A3, SLC35C1, SLC45A1, SLC5A6, SLC6A8, SLC9A6, SLC9C2, SLX4, SMAD4, SMARCA2, SMARCA4, SMARCB1, SMARCC2, SMARCE1, SMC1A, SMC3, SMG9, SMN1, SMN2, SMPD3,
SMPD4, SNAI2, SNAP29, SNRPB, SNRPE, SNX3, SOX11, SOX2, SOX4, SP110, SPART, SPIDR, SPR, SPTAN1, SRF, SSR4, ST3GAL3, ST3GAL5, STAC3, STAG2, STAMBP, STAT3, STIL, STT3A, STT3B,
STXBP1, SUCLA2, SUFU, SUMF1, SYBU, SYNGAP1, SYNJ1, SZT2, TAF1, TAF13, TAF2, TAF6, TAPT1, TARS2, TASP1, TAT, TBC1D20, TBC1D23, TBC1D24, TBCD, TBCE, TBL1XR1, TBL2, TBX1, TBX4,
TBX6, TCF4, TCTN2, TCTN3, TDP1, TDP2, TECPR2, TECR, TELO2, TERT, TFAP2A, TGFBR2, TGIF1, THOC2, THOC6, TIMMDC1, TINF2, TLE1, TLK1, TLK2, TMEM107, TMEM126B, TMEM216, TMEM231, TMEM67,
TMEM70, TMX2, TNF, TNIK, TOE1, TOP3A, TP53, TP53BP1, TP53RK, TPK1, TPRKB, TRAIP, TRAK1, TRAPPC11, TRAPPC12, TRAPPC14, TRAPPC2, TRAPPC9, TREX1, TRIM8, TRIO, TRIP13, TRIT1, TRMT1, TRMT10A,
TRPS1, TRPV6, TRRAP, TSEN15, TSEN2, TSEN34, TSEN54, TTC21B, TTI2, TUBA1A, TUBA8, TUBB, TUBB2B, TUBB3, TUBB4A, TUBG1, TUBGCP2, TUBGCP4, TUBGCP5, TUBGCP6, TUFM, TUSC3, TWIST1, TXN2, UBA5,
UBE2T, UBE3B, UBR1, UFC1, UFD1, UFM1, UNC80, UPF1, UPF3B, USP18, VARS1, VARS2, VEGFA, VIPAS39, VPS11, VPS13B, VPS33B, VPS37A, VPS51, VRK1, WARS2, WASHC4, WDFY3, WDPCP, WDR4,
WDR47, WDR62, WDR73, WDR81, WNT7A, WT1, WWOX, XPA, XPC, XPR1, XRCC1, XRCC2, XRCC4, XYLT1, YARS2, YME1L1, YWHAG, ZBTB16, ZBTB18, ZC3H14, ZC4H2, ZEB2, ZIC1, ZIC2, ZMIZ1,
ZNF148, ZNF292, ZNF335, ZNF513, ZNF592, ZNHIT3
